Organism: Bos taurus
Source: Gene Ontology annotations
Aspect: molecular function
Evidence codes: IBA biological aspect of ancestor; IEA electronic annotation; ISS sequence or structural similarity

Genes annotated directly (1):
- LTA4H: enables, IEA; ISS; IBA

GO term: leukotriene-A4 hydrolase activity
Catalysis of the reaction: H2O + leukotriene A(4) = leukotriene B(4).
Identifier: GO:0004463
Parent terms: is a ether hydrolase activity
